Organism: Homo sapiens
Source: ChEA3, Enrichr query co-occurrence library
Content: the 300 genes that most often appear with the factor in gene lists submitted for enrichment analysis

Co-occurring genes (295):
DDX3Y, EIF1AY, USP9Y, KDM5D, RPS4Y1, TXLNGY, UTY, PRKY, TTTY15, NLGN4Y, TTTY14, TMSB4Y, EGR1, CXCL10, FOS, XIST, CXCL8, CPA4, PTGS2, IFI44L, NCOA3, NR4A2, SLC7A11, CYP1B1, CCL2,
IL1B, BHLHE40, ZFX, THBS1, IGFBP3, FOSB, ERAP2, SERPINB2, VCAN, TNFAIP6, CD36, IL6, COLEC11, IFI27, PTX3, ATF3, IFI44, DLEC1, AURKB, EREG, ADM, FN1, ALDH1A1, AHR, IFI6,
CA2, SERPINE1, EGR2, ANXA1, MMP1, DUSP4, DDIT4, IL7R, TFPI2, CCL20, CXXC1, ADAMTS1, XK, SMIM29, IFIT1, CXCR4, PXDN, LRIG1, ZEB2, RSAD2, PDK4, PCDHB16, SGK1, S100A8, TNFAIP3,
JUN, CXCL1, EGR3, NR4A3, RPS4Y2, SFRP1, PTP4A3, GPAT3, IFIT2, PLPPR3, CNTN1, PMAIP1, IFIT3, JUNB, SERPINB8, JCHAIN, BAMBI, EPHA4, FGFR1, SEMA3C, BCAT1, PDE4D, LYZ, SAMD9, BIRC3,
DDR2, SYTL2, RGCC, GSTM1, SOCS3, SLC7A5, INHBA, NFKBIZ, CEBPD, S100P, RGS18, CFH, NPRL3, GASK1B, ANXA3, PLAT, FST, ENPP2, SERPINE2, PDE4B, SLC2A3, H1-2, CCN2, G0S2, ID1,
HIF1A, DKK1, NR4A1, S100A9, KLF4, EMP1, NRIP1, TBL1Y, BCL11A, XAF1, TTTY10, PLA2G4A, VSIG2, ABCA1, LGALSL, LCOR, HBB, MME, CD24, PRUNE2, IL32, CYP21A2, HOOK1, GSTT1, KCNMA1,
TCF7L2, PSAT1, RGS2, RGS1, DPYSL2, TOP2A, OSER1, MX1, DUSP12, MRTFA, CCN1, TOX, NLRP2, HPGD, ALDH1A3, GBP1, TGFBR3, IGFBP2, CHI3L1, HECA, CXCL2, LUM, CLU, GNG11, NT5E,
ZNF711, SRGN, TGM2, OASL, PPARG, DDX60, ARID5B, LGALS12, DUSP5, CCND2, BMP2, SULF2, CYBRD1, H2AC6, TGFBI, IER3, EFNA2, BCHE, LPAR1, SAMD9L, CLGN, RORA, KDM6A, VEGFA, TLR4,
EFNB2, ITM2A, DUSP6, TRPS1, LAMP3, ABCB1, C3, QPCT, PDPK1, NABP1, NFIB, MT2A, GJA1, CREBRF, ITM2C, GPNMB, PFKFB3, TENT5C, ID3, MLF2, ARRDC3, HMGCS1, SERPINA3, LGALS13, ARRDC4,
EPSTI1, AKR1C3, BTG2, TNC, CDK6, CREB5, CALD1, OLR1, CHRDL1, STC1, ZNF91, DPP4, NEXN, GEM, ZFP36, CPE, BST2, NAMPT, WNT5A, DLGAP5, SLC5A3, FBN2, CLEC2B, ISG15, PHACTR2,
SLC16A6, CCL5, PIK3R1, SETBP1, BCL2A1, MAN1A1, GPR183, DOCK10, STAT1, VIM, PLCB4, CFD, IL6ST, PLAU, PMEPA1, GPRC5A, STAT4, SELENBP1, PLAG1, PLAUR, ANPEP, NQO1, PRKCA, RETREG1, SELENOP,
TADA2A, SIK1, SGK3, CAVIN2, PKIA, FZD9, PKN1, ICAM1, CITED2, HBEGF, COL1A2, ACTG2, CD69, NR2F2, PRDM1, PLK2, ROBO1, CD55, CDKN1A, ITGA6

Transcription factor: ZFY (zinc finger protein Y-linked)
